Organism: Mus musculus
Source: DoRothEA, low-confidence levels D and E
Confidence scale: A (highest, curated) to E (lowest, predicted from motifs or co-expression)

Confidence E, positive mode of regulation (213):
Ddx5, Cdr2, Ankrd27, Pom121, Arl10, Ankle2, Irgq, Mtmr9, Kctd6, Nrf1, Abi2, Mta2, Zfp641, Btbd7, Thap12, Tent4b, Fam53c, Morc2a, Lrp12, Nxf1, Pygo1, Ripor1, Safb, Trappc2, Terf2ip,
Dnal1, Ubtd2, Med17, Fxr2, Dusp14, Mtf1, Phlpp2, Pogk, Smurf2, Tesk1, Zfp583, Klhl18, Crtc3, Eed, Lpcat1, Kbtbd2, Sbno1, Rc3h2, Wiz, Armcx2, Baz1b, E2f6, Hdx, Atn1, Plekha3,
Lrch3, Dnaja1, Nscme3l, Zfp263, Dnajc16, Dcp1a, B230219D22Rik, Morc2b, Mepce, Akirin1, Pofut4, Tfe3, Rpp14, Ago2, Ddx23, Yaf2, Zbtb35, Cblb, Mtcl2, Rubcn, Zscan29, Dnajc2, Mtrr, Med1, Pip5k1a,
Zfp322a, Rragc, Ythdf2, Dram1, Rnf34, Ppp2r2d, Mterf3, Eif5a2, Ssh1, Kpna1, Braf, Tmem184b, Zfp281, Mosmo, Desi2, Ncoa5, Zfp202, Plekha1, Prcc, Dnm1l, Zfp354a, Usp42, Strip1, 5730409E04Rik, Rbms2,
Gls, Kif7, Spindoc, Mars1, Fnta, Cnih4, Commd2, Atp11c, Cbfb, Prdm2, Ints15, Znfx1, Atp6v0a2, Rgp1, Camsap2, Klhl20, 2310057M21Rik, Terf2, Ythdf1, Specc1l, Kdm2a, Gdf11, Csnk1d, Uimc1, Prdm4,
Ago3, Txlna, Ryk, Chmp7, 2410004B18Rik, Zfta, 1600014C10Rik, Tm2d3, Pip4k2b, Abhd13, Glis2, Dedd, Tbc1d20, Jam3, 6030458C11Rik, Atp6v1c1, Senp1, Ubp1, Tasor2, Zfp286, Cry1, Sacs, Slc12a4, Rab11fip5, Kdsr,
Trio, Fam222b, Rbm22, Senp5, Ski, Rmc1, Bod1, Cul1, Zfp746, Fbxo45, Ralgapb, Dcaf7, Tbc1d12, Ube2q1, Tsc22d2, Abl2, Arl13b, Crk, Stx2, Mbd1, Dcun1d2, Urgcp, Vezf1, Maml1, Taf5,
Ilkap, Eif1ad, Cgrrf1, Sec61a2, Mras, Elmo2, Ikzf4, Pde12, Zscan21, Ammecr1l, Golga7, Camta1, Brd1, Wdr82, Zfp105, Brpf1, Tbc1d25, Stx6, Rnf41, Ferry3, Gkap1, Tor1a, Hsph1, Fbxo28, Tmem170,
Rabep1, Lcat, Asns, Cbl, Slc41a1, Ube2z, Il6st, Smad2, Arih2, Zbtb49, Rad1, Rnps1, Tex30

Transcription factor: Csrnp2 (cysteine-serine-rich nuclear protein 2)
